MYOG (myogenin)
Homo sapiens, DoRothEA, low-confidence levels D and E

Confidence scale: A (highest, curated) to E (lowest, predicted from motifs or co-expression)

Confidence E, positive mode of regulation (877):
FN3K, DCLRE1C, USP14, BPIFA3, TNFRSF18, OTX2, FEZF2, SYNPO2L, EIF2B4, IDI2, CIZ1, KRTAP19-5, IGFN1, TBC1D21, UNC5A, EXD1, RASGEF1C, SYT8, USP5, TMEM181, PTH, ANK1, STYXL2, FBN1, UNC93A,
SQSTM1, ERF, ARHGAP27, MYO18B, FBP2, UGT3A1, CRNKL1, CHRNG, FOXN2, ID1, PAQR9, NXPH1, ANKRD2, CLPSL1, LRRC14B, MAMLD1, CDKL3, PDHA2, LIMK2, NT5C1B-RDH14, ACACB, PLEC, STAC3, SPNS2, WARS2,
RNF40, TMEM139, XIRP1, NACC2, NUMA1, AGTPBP1, ARFIP1, LTF, PYGM, PPP3CA, SCMH1, GARIN5B, FBXL14, IFFO1, ELF5, ZFP3, UNC45B, SIX6, YBX1, BAP1, LRRC10, TRIM63, CSF1R, WDFY3, CABP1,
DHRS7C, KRT7, MYBPC1, LCN12, RTBDN, CCDC121, HOXC6, WWTR1, COL12A1, KREMEN2, ARHGAP10, ARHGEF16, CHD7, LORICRIN, PCGF3, PNRC1, HTRA1, SERINC2, LCE1E, SPHK1, SLCO1B1, RSPO2, LAPTM5, ASB10, SNX4,
KANSL1, MMADHC, ST7L, GLRX2, PRCD, ENTREP3, GNG8, CCDC9B, PEX5L, TMEM74B, OTUD4, HERPUD2, URGCP, KRTAP4-12, ANP32B, VPS52, TRIM54, LTK, PPP1R3D, RPTN, CLIP2, RAPGEF5, MT4, SIGLEC1, NOC2L,
AKAP8, ITGB2, TNNC2, SLC12A9, DDX31, TECRL, EN1, ANAPC11, SGCG, ODF2, CASP2, POLD4, EIF4G2, ADCY5, CA3, ZDHHC14, STMN1, RAB5IF, KRTAP8-1, AKT1, KCTD10, TCN1, TMEM198, CHRNA9, PEPD,
TPRX1, SLC43A2, PAPLN, TNNT3, RBMY1J, DOCK9, DEFB119, ATOSB, KRT35, EPHA10, P4HA2, KCNJ10, CPEB1, TUBA8, NBPF20, HSPA5, APOBEC2, SYT2, ARHGAP45, KMT5B, SAMD4B, SH2D6, CMYA5, GRAMD4, MYL5,
DPYSL2, TEX55, CDK5R1, ATAD3A, IL38, RAPGEF4, CTU2, TRIM55, LCE3D, LCE2D, SLAIN1, NADK, GGT1, LCE1F, ADGB, RPL3L, XRCC2, KAZN, ACTN2, SHD, KRTAP1-3, SPIRE2, MAGEL2, LMOD2, ARHGAP33,
HSPB3, KRTAP17-1, KLHL40, PLEKHN1, SFTA3, PPP1R16B, KY, MYH6, TRIB1, SCT, TBX2, KCNS2, GPR39, PAX2, LARP1B, GRK7, FOLR1, MAP3K11, DUS2, BPIFB3, WNT5B, ANK3, SPMAP2, CPSF7, FAM25A,
RARRES2, ZFP30, AP4S1, FCN1, MYF6, HES6, ERC1, PPP1R13B, PTGER1, HSPB7, HOXC13, RCAN1, NOP9, MYO1D, ZNRF4, MPRIP, DPPA3, RIT2, CBX5, TNNT1, NKG7, FGF23, ITGB3, LCE2C, MAP2K5,
KRTAP4-8, CACNA1B, TCP10L2, CTNNB1, DUSP13B, SERTAD3, CACNA1H, OR2A4, TUFM, CACNG1, ZMYM4, SYNC, TMIGD1, ENTPD8, GHRL, KRT79, REEP5, SLC44A1, TMEM200C, RNF166, SYT16, CHPF, CSN3, ERN1, CFAP184,
KAZALD1, VGLL2, SPRR2G, KRTAP3-1, SH3BP2, MYORG, SOS1, PSMD2, ORC3, GPN1, TAF10, HOXC5, ASB15, RAPSN, SLC6A1, UNC13D, DNAJB8, CEMIP2, ETV5, ZBTB48, MYOD1, SPACA1, ACKR1, SIDT2, MAZ,
PIEZO1, NME3, MYL2, ACTA1, C2CD3, PTCH1, TNK2, FIGN, LY6D, PFN2, DMRTB1, PMAIP1, SP6, OVOL3, CAPN1, CAV3, RUNX1, PEG3, CFAP61, PSG4, GMNN, MB, RGS8, AP5Z1, CTRB1,
TIAM2, STATH, SFTPC, EEF1G, SBK2, ARPC2, ADGRL3, LILRA6, TRIM66, PNISR, C20orf204, CLEC18B, ETFB, TATDN2, SPRR2B, KRTAP4-9, WDR90, VWCE, CAP2, MMS19, LRFN5, TMEM239, DMRT1, NPC1L1, SPG7,
LARGE1, OCIAD1, ADRA2C, CYLC1, LCE6A, POGK, BPIFA1, ERCC5, NOC4L, PGPEP1, ACP5, FBXO40, NDUFA13, WASF2, RASL11B, ACAP3, RGR, SLCO3A1, CTXN3, MTFR1L, SOCS1, GOLGA6L7, IRF4, TRAPPC10, CYP2W1,
LYSMD4, PPM1H, ASB18, PMCH, ZGLP1, CLOCK, CDRT4, CHP1, TFDP2, PPP1R3A, ASTN2, ATP6AP2, CKAP2, CHRND, SNED1, POLQ, DCD, CDH15, MPST, BEST3, KRTAP9-4, MAN1C1, PGLYRP3, KLF13, DEFA5,
ZNF710, EEIG2, F8, ZIM2, IGSF22, SLC26A4, SEMA4G, DERL1, CAMKK2, SVIL, KRT75, KRT33B, PREP, CLPS, CACTIN, ZDHHC2, PLPP7, LTBP4, TNNC1, NRAP, FAAP20, DRC11, TTLL1, DOK3, TGIF2-RAB5IF,
AMY1B, MAP4K4, NAALADL1, TST, PARVG, ZIC3, PYCR3, CKMT2, PRRG3, TTLL4, CPLANE1, HRC, TLE2, ASB5, SLC13A5, TTK, MBP, ATG16L2, DNMT3L, LMOD3, HABP2, PCSK7, TRPV1, PHLDA3, GSTA3,
TRAM1L1, SLC7A2, KDM6B, EHD2, PDCL2, TRIM17, TCF3, OR2A7, RNF146, ARPP21, SLC66A2, SLA2, POU3F4, CHRD, SLF2, PRR15, CLK1, EIF4E3, GAK, CACNA1S, FABP3, FXYD2, PLXNB1, MYH2, YWHAZ,
CELF4, SYTL1, CLDN2, VASH1, PC, KRTAP4-6, DDT, TSHZ3, SLC49A3, NBPF11, PRR5-ARHGAP8, CACUL1, ASB2, TNS2, NMI, KIAA0825, KRT82, MYH7, BRD4, FMN1, PTGDR2, IGLL1, ZSCAN18, TACC2, FDX1,
HOXC4, IL12B, DDN, CFHR5, DDX51, GJB3, ARK2C, KATNBL1, SETDB2, ZNF580, CABP4, SMCO1, UBE3B, CSRP3, ZNF671, CD63, EEF1A2, ACTC1, MYBPC2, NXPE3, TEAD1, RANBP9, DNMT3B, MTA1, CFAP298,
OR4S1, SLN, SMC5, UBE3D, MMP17, SLC16A3, NOD2, MTF2, MYL11, POLR2J, AKR7A2, RYR1, MYL3, RWDD1, SYPL2, SPMIP9, FAXC, DRP2, PANK2, LCE2B, TCERG1L, SLC22A6, LSP1, PPP1R27, TSSK6,
CSDC2, SYT17, BMP3, PPP1R14B, POLR2J3, SDHAF2, CHMP4C, DNAH2, CCDC88C, ASMTL, LCE1D, RBMY1F, CACNA2D3, UBE2M, ZNF581, MBNL3, AKR7L, GARIN6, SUN1, ACY1, PIP, LRRC37A3, CACNG6, C10orf71, SYNE2,
PGLYRP4, NRDC, HCRT, CDCA3, ONECUT2, LLGL2, SELENOV, MKNK2, RBM24, PPFIA3, IMMP1L, C1orf94, C20orf141, LRRC26, ARGLU1, BCAM, ZNF85, SPOP, TGIF2, C6orf89, RIPOR1, CEACAM1, DNALI1, TPM2, SREBF1,
POLD2, KLHL41, PFKL, DBNDD1, SRP9, TMEM215, GLG1, TMED2, EPN2, KRT83, DBF4, NMRK2, THAP4, LPIN1, EMC1, SMIM5, TTYH1, DCBLD1, PDE4A, MYOT, COL22A1, LRRC74B, TCP10L3, RNF214, MBL2,
MYOZ2, SIPA1, GYG2, TRDN, FOXP1, TSC22D4, MYEF2, MYPN, ADPRHL1, EFCAB6, PLCH2, ESPN, SLC35G3, SMOX, RALA, PGS1, TMEM131, TNFRSF13C, LDB3, CCDC13, ATP8B1, GRK1, MACF1, MACROD1, CASP4,
PTMA, SYNRG, TNNI1, TGOLN2, NFATC3, HSD17B10, KIF1A, IL2RG, DRC4, ISX, MYL1, SMPD3, ALDH3B1, SLC47A1, SERPINA7, SNX17, SLC5A11, C1orf105, GH2, SLC1A6, MYOCD, RAB9B, GK2, SERPINB12, LCE1B,
SEPTIN3, BICDL1, CTNNA1, NEB, RBMY1D, REPS2, PRSS1, KRT86, TMEM266, DMKN, PLEKHG3, TTN, PPP1R3C, PPP1R2C, PPP1R12C, CCDC185, SELENOS, CYP3A5, ALPG, XIRP2, ADCY9, XPO7, AKAP1, STIM1, PDE9A,
WDR13, BMPR2, FBLN7, MYBPH, MAEA, PLPP4, HAND2, MSGN1, HTR2A, AMPD1, VAMP3, CAPZA1, MYH1, CABS1, CCNDBP1, ARHGEF10L, CKM, PDE4C, TNNI2, ZNF491, SPPL2C, CCDC12, CLEC2A, URGCP-MRPS24, PPP1R3B,
VPS16, PICK1, LCE1C, HIC2, ACTL9, EMILIN1, TIMP3, UGP2, SMR3B, MYO5A, RORA, PRSS27, MYH8, SLC20A1, NEU1, MYMK, TRIM72, NUSAP1, MSH3, TLCD1, ATP2A1, NIBAN2, LRRC43, YWHAH, PKM,
SHISA7, PACRGL, IQSEC2, MX2, CRH, APBA1, CHD3, LRRC38, PPDPFL, RMI2, UROS, MAB21L4, TXK, RDH5, TIGD4, CDNF, RNF223, SH3GLB1, ATP1A3, CD9, SACS, CD164L2, QPCTL, OTUD7B, LCE1A,
MYOZ1, SYMPK, ZNF804B, YJEFN3, GALNT15, OTOP3, CCER1, STARD10, FOXB2, HJV, SLC25A6, GSX1, EGR2, TMEM25, TCAP, GSDMD, SPATA31D1, SH2B1, ELP4, ITGA11, ATP11B, BMP4, ANKDD1A, ZBTB16, MAST1,
RUSC1, PITX2, MLIP, SPRR4, CHRNA1, DHDDS, NCOR2, AHRR, KCNE5, GABRD, IRX1, OTOS, CDC14A, L3MBTL4, THPO, SMYD1, HSPA14, SMPX, RBFOX1, PRR5, RBMY1B, ARSG, LYST, ANKRD1, BOC,
CRHR2, MRC2, CACNG2, DES, LRRFIP1, SLC22A12, PRDM14, LCE2A, GRID1, RPS18, MYLK2, PHYH, TSPAN16, ADI1, KRTAP11-1, MAN2A2, CYC1, PHLDA2, DEFB123, PLK2, SPTB, GSAP, HSF4, CST9, CAMSAP1,
KRT80, COX6A2, PLA2G2F, UMOD, ERCC6L2, AKR7A3, TADA2B, CRIP2, ZBED10P, FGF11, SEMA3D, ADGRG6, BTNL9, JPH1, ABRA, EDN2, HMGB2, MS4A15, DNMT1, NDUFB7, ACSM2A, NXN, SPACA7, SNRPD2, TP53INP2,
FBXW7, ADPGK
